# dicarboxylic acid biosynthetic process (GO:0043650)

Organism: Caenorhabditis elegans
Source: WormEnrichr library GO Biological Process AutoRIF
Set type: genes linked to the term through PubMed papers that mention both

Genes (24):
alkb-8 ced-3 ced-9 cep-1 daf-16 daf-2 daf-28 efsc-1 egl-1 F48E8.3 fum-1 gcs-1 gsr-1 hif-1 icl-1 isp-1 mdh-1 mev-1 pfk-1.1 sdha-2 sir-2.1 skn-1 trxr-1 wht-6
